Phenotype: Abnormality of the joint spaces of the elbow
Species: Homo sapiens
Database: Human Phenotype Ontology gene annotations
Identifier: HP:0003943
Parent terms: is a Abnormal elbow morphology
Child terms with annotated genes: Narrow joint spaces of the elbow (1)

Genes with this phenotype in their diseases (1):
- TBX15 (T-box transcription factor 15): Pelviscapular dysplasia (ORPHA:93333, obligate)

Further genes annotated to more specific terms (1):
GRB10
